microRNA set: BACE1
Species: Homo sapiens
Database: miEAA, miRTarBase mature

microRNAs (19):
hsa-miR-9-5p hsa-miR-107 hsa-miR-421 hsa-miR-298 hsa-miR-26b-5p hsa-miR-505-3p hsa-miR-17-5p hsa-miR-339-5p hsa-miR-124-3p hsa-miR-1267 hsa-miR-29b-3p hsa-miR-29c-3p hsa-miR-15a-5p hsa-miR-328-3p hsa-miR-29a-3p hsa-miR-19b-3p hsa-miR-653-5p hsa-miR-16-5p hsa-miR-7159-5p
